Organism: Rattus norvegicus
Source: Gene Ontology annotations
Aspect: biological process
Evidence codes: IBA biological aspect of ancestor; IEA electronic annotation; IMP mutant phenotype; ISO sequence orthology; ISS sequence or structural similarity

Genes annotated directly (24):
- Tmsb4x (thymosin beta 4, X-linked): acts upstream of or within positive effect, ISO
- Siva1 (SIVA1, apoptosis-inducing factor): involved in, IBA; ISO
- Nkiras2 (NFKB inhibitor interacting Ras-like 2): involved in, IEA
- Nkiras1 (NFKB inhibitor interacting Ras-like 1): involved in, IEA
- Nlrp6 (NLR family, pyrin domain containing 6): acts upstream of or within, ISO | involved in, ISO
- Map2k5 (mitogen activated protein kinase kinase 5): involved in, IMP PMID:20551324
- Nlrp12 (NLR family, pyrin domain containing 12): involved in, IBA; ISO
- Ikbip (IKBKB interacting protein): acts upstream of or within, ISO | involved in, ISS (part of negative regulation of toll-like receptor signaling pathway)
- Trim28 (tripartite motif-containing 28): involved in, ISS; IEA; ISO
- Mir27a (microRNA 27a): acts upstream of, ISO
- Nlrc3 (NLR family, CARD domain containing 3): acts upstream of or within, ISO | involved in, ISS; IBA; IEA; ISO
- Rhoa (ras homolog family member A): involved in, IMP PMID:17615156
- Mir21 (microRNA 21): acts upstream of, ISO
- Trim40 (tripartite motif-containing 40): involved in, IMP PMID:21474709; IEA; ISO
- Mir140 (microRNA 140): acts upstream of, ISO
- Nfkbia (NFKB inhibitor alpha): involved in, IBA; ISO
- Mapkbp1 (mitogen activated protein kinase binding protein 1): involved in, IBA; IEA; ISO
- Zc3h12a (zinc finger CCCH type containing 12A): involved in, ISS; IEA; ISO
- Nfkbil1 (NFKB inhibitor like 1): involved in, IEA; IBA; ISO
- Trim59 (tripartite motif-containing 59): acts upstream of or within, ISO | involved in, IBA; IEA
- Slc39a8 (solute carrier family 39 member 8): acts upstream of negative effect, ISO
- Nlrx1 (NLR family member X1): acts upstream of or within, ISO | involved in, IBA
- Per1 (period circadian regulator 1): involved in, IMP PMID:24447840
- Irak2 (interleukin-1 receptor-associated kinase 2): acts upstream of or within, ISO | involved in, IEA; ISO

Genes annotated directly: involved in, ISS; ISO (11):
- Ppm1b (protein phosphatase, Mg2+/Mn2+ dependent, 1B)
- Nr1d1 (nuclear receptor subfamily 1, group D, member 1)
- Trim39 (tripartite motif-containing 39)
- Usp10 (ubiquitin specific peptidase 10)
- Sbno1 (strawberry notch homolog 1)
- Esr1 (estrogen receptor 1)
- Ppm1a (protein phosphatase, Mg2+/Mn2+ dependent, 1A)
- Gstp1 (glutathione S-transferase pi 1)
- Dab2ip (DAB2 interacting protein)
- Cyld (CYLD lysine 63 deubiquitinase)
- Faf1 (Fas associated factor 1)

Genes annotated directly: involved in, ISO (37):
Adipoq, Anxa4, Arrb1, Arrb2, Azi2, Cactin, Cd200, Chrna7, Dnaja3, Irgm, Lilrb4, Mir138-1, Mir138-2, Mir146a, Mir15b, Mir16-2, Mir195, Mir199a2, Mir30c1, Mir30c2, Mir365b, Mir497, Nr1h4, Parp10, Prmt2,
Prmt2ip, Rbx1, Rora, Sirpa, Sirt1, Stat1, Stat3, Stat4, Tle1, Tnip3, Trem2, Zmynd11

Genes annotated directly: involved in, IEA; ISO (26):
- Pias4 (protein inhibitor of activated STAT, 4)
- Tgfbr3 (transforming growth factor beta receptor 3)
- Tspan6 (tetraspanin 6)
- Klf4 (KLF transcription factor 4)
- Irak3 (interleukin-1 receptor-associated kinase 3)
- Usp20 (ubiquitin specific peptidase 20)
- Casp8 (caspase 8)
- Spi1 (Spi-1 proto-oncogene)
- Nfkbie (NFKB inhibitor epsilon)
- Nlrc5 (NLR family, CARD domain containing 5)
- Tank (TRAF family member-associated NFKB activator)
- Fbxo7 (F-box protein 7)
- Tnfaip3 (TNF alpha induced protein 3)
- Tax1bp1 (Tax1 binding protein 1)
- Snip1 (Smad nuclear interacting protein 1)
- Ccdc22 (CCC complex scaffolding subunit CCDC22)
- Itch (itchy E3 ubiquitin protein ligase)
- Ppp2cb (protein phosphatase 2 catalytic subunit beta)
- Irak1 (interleukin-1 receptor-associated kinase 1)
- Tnip1 (TNFAIP3 interacting protein 1)
- Pycard (PYD and CARD domain containing)
- Rhoh (ras homolog family member H)
- Ripk1 (receptor interacting serine/threonine kinase 1)
- Riok3 (RIO kinase 3)
- Otud7b (OTU deubiquitinase 7B)
- Tmc8 (transmembrane channel-like 8)

Genes annotated directly: acts upstream of or within, ISO (12):
- Prdx2 (peroxiredoxin 2)
- Nod2 (nucleotide-binding oligomerization domain containing 2)
- Olfm4 (olfactomedin 4)
- Tifab (TIFA inhibitor)
- Optn (optineurin)
- Cat (catalase)
- Traip (TRAF-interacting protein)
- Tnip2 (TNFAIP3 interacting protein 2)
- Tut4 (terminal uridylyl transferase 4)
- Il1rl1 (interleukin 1 receptor-like 1)
- Nfkbid (NFKB inhibitor delta)
- Hdac1 (histone deacetylase 1)

GO term: negative regulation of canonical NF-kappaB signal transduction
Any process that stops, prevents, or reduces the frequency, rate or extent of a canonical NF-kappaB signaling cascade.
Identifier: GO:0043124
Synonyms: down regulation of I-kappaB kinase/NF-kappaB cascade; down-regulation of I-kappaB kinase/NF-kappaB cascade; downregulation of I-kappaB kinase/NF-kappaB cascade; inhibition of I-kappaB kinase/NF-kappaB cascade; negative regulation of I-kappaB kinase/NF-kappaB cascade; negative regulation of I-kappaB kinase/NF-kappaB signaling
Parent terms: is a regulation of canonical NF-kappaB signal transduction; is a negative regulation of intracellular signal transduction
Regulates: negatively regulates canonical NF-kappaB signal transduction
